Set: chlorpropamide CTD 00005649
Species: Homo sapiens
Database: Enrichr library DSigDB
Set type: genes related to a drug: targets, kinase assay hits, perturbation signatures and literature links
Resource: http://tanlab.ucdenver.edu/DSigDB/DSigDBv1.0/

Genes (11):
ABCC8, AVP, CYP1A2, CYP2C19, CYP2C9, CYP2D6, CYP3A4, FOS, INS, KCNJ11, NFKB1
